MP:0005326 abnormal podocyte morphology
Mus musculus, Enrichr library MGI Mammalian Phenotype 2017

Set type: genes associated with a phenotype

Genes (27):
Lmx1b Ccr2 Naglu Hprt1 Actn4 Arhgdia Grm1 Notch2 Magi2 Cd55 Gdnf Pik3c2a Wt1 Gne Crim1 Bcl2 Col4a3 Foxc2 Ppt1 Col17a1 Lama5 Ptpro Itga3 Lep Rrm2b
Cd2ap Nphs2
